autosomal recessive cutis laxa type IIA
Caenorhabditis elegans, Alliance of Genome Resources disease annotations

An autosomal recessive cutis laxa type II classic type that has material basis in homozygous or compound heterozygous mutations in the ATP6V0A2 gene on chromosome 12q24.

Identifier: DOID:0070134
Synonyms: ARCL2; ARCL2A; cutis laxa, Debre type; Cutis Laxa With Bone Dystrophy; CUTIS LAXA WITH CONGENITAL DISORDER OF GLYCOSYLATION; Cutis Laxa With Growth And Developmental Delay
Parent terms: is a autosomal recessive cutis laxa type II classic type
Evidence codes: IEA electronic annotation

Associated genes (3):
- unc-32 (V-type proton ATPase 116 kDa subunit a 1): implicated via orthology, IEA based on ATP6V0A2 (Hsa)
- vha-5 (V-type proton ATPase 116 kDa subunit a 2): implicated via orthology, IEA based on ATP6V0A2 (Hsa)
- vha-6 (V-type proton ATPase 116 kDa subunit a 3): implicated via orthology, IEA based on ATP6V0A2 (Hsa)
